Organism: Homo sapiens
Source: DisGeNET, all sources
Class: Disease or Syndrome

Score 0.1 to 0.3 (1):
NOD2

Score below 0.1, mostly text-mined (13):
- IL11 (interleukin 11)
- CXCL10 (C-X-C motif chemokine ligand 10)
- CCL8 (C-C motif chemokine ligand 8)
- CCL13 (C-C motif chemokine ligand 13)
- CCL20 (C-C motif chemokine ligand 20)
- CX3CL1 (C-X3-C motif chemokine ligand 1)
- TNF (tumor necrosis factor)
- TNFSF13 (TNF superfamily member 13)
- TNFSF12 (TNF superfamily member 12)
- ANP32B (acidic nuclear phosphoprotein 32 family member B)
- CXCL13 (C-X-C motif chemokine ligand 13)
- CXCL16 (C-X-C motif chemokine ligand 16)
- TNFSF12-TNFSF13 (TNFSF12-TNFSF13 readthrough)

Disease: Nongranulomatous uveitis
UMLS: C4024795
